Gene set: PMC6321280 F3
Species: Homo sapiens
Database: Enrichr library PFOCR Pathways 2023
Study: PMC6321280
Set type: genes read from a pathway figure of a published paper
Resource: https://pfocr.wikipathways.org/

Genes (13):
AJUBA CRB3 EGR1 FBXW7 IKBKE ITCH LATS1 LATS2 MST1 PML RASSF6 S100A1 TFAP2C
